Emery-Dreifuss muscular dystrophy
Mus musculus, Alliance of Genome Resources disease annotations

A muscular dystrophy that chiefly affects muscles used for movement (skeletal) and heart (cardiac) muscle.

Identifier: DOID:11726
Synonyms: benign scapuloperoneal muscular dystrophy with cardiomyopathy; benign scapuloperoneal muscular dystrophy with early contractures; EDMD; Emery Dreifuss syndrome; Emery-Dreifuss type muscular dystrophy; humeroperoneal neuromuscular disease
Parent terms: is a muscular dystrophy
Child terms with annotated genes: scapuloperoneal myopathy (11); X-linked Emery-Dreifuss muscular dystrophy 1 (1); autosomal dominant Emery-Dreifuss muscular dystrophy 4 (1); autosomal dominant Emery-Dreifuss muscular dystrophy 5 (1); X-linked Emery-Dreifuss muscular dystrophy 6 (1); autosomal dominant Emery-Dreifuss muscular dystrophy 7 (1); Autosomal Emery-Dreifuss Muscular Dystrophy (3)
Evidence codes: IEA electronic annotation; TAS traceable author statement

Associated genes (13):
- Hook3 (hook microtubule tethering protein 3): implicated via orthology, IEA based on zyg-12 (Cel)
- Lmna (lamin A): implicated via orthology, IEA based on LMNA (Hsa), lmn-1 (Cel) | implicated, TAS (Lmna<tm1Stw>) PMID:10579712; TAS (Lmna<tm1Gbon>) PMID:15548545
- Hook2 (hook microtubule tethering protein 2): implicated via orthology, IEA based on zyg-12 (Cel)
- Emd (emerin): implicated via orthology, IEA based on EMD (Hsa)
- Zmpste24 (zinc metallopeptidase, STE24): implicated, TAS (Zmpste24<tm1Otin>) PMID:11923874
- Syne1 (spectrin repeat containing, nuclear envelope 1): implicated via orthology, IEA based on Msp300 (Dme), anc-1 (Cel)
- Hook1 (hook microtubule tethering protein 1): implicated via orthology, IEA based on zyg-12 (Cel)
- Lemd3 (LEM domain containing 3): implicated via orthology, IEA based on lem-2 (Cel)
- Lemd1 (LEM domain containing 1): implicated via orthology, IEA based on emr-1 (Cel)
- Syne2 (spectrin repeat containing, nuclear envelope 2): implicated via orthology, IEA based on anc-1 (Cel)
- Lmnb2 (lamin B2): implicated via orthology, IEA based on lmn-1 (Cel)
- Lemd2 (LEM domain containing 2): implicated via orthology, IEA based on lem-2 (Cel)
- Lmnb1 (lamin B1): implicated via orthology, IEA based on lmn-1 (Cel)

Further genes annotated to more specific terms (12):
Myh8, Myh4, Myh1, Myh15, Myh7b, Myh3, Tmem43, Myh6, Myh7, Fhl1, Myh2, Myh13
